Cell type: Exc L3-5 RORB RPRM, allen brain
Species: Homo sapiens
Database: Human Reference Atlas ASCT+B tables
Located in: Primary motor cortex
Organ: allen brain
References: Bakken, Trygve E et al. 2021. “Comparative Cellular Analysis of Motor Cortex in Human, Marmoset and Mouse.” Nature 598 (7879): 111–19. https://doi.org/10.1038/s41586-021-03465-8.; https://doi.org/10.1038/s41586-021-03465-8

Gene markers (3):
LOC105374971 LOC105374973 RPRM
